Organism: Homo sapiens
Source: Enrichr library CellMarker 2024
Set type: marker genes of a cell type
Resource: http://bio-bigdata.hrbmu.edu.cn/CellMarker/

Genes (11):
- CCL21 (C-C motif chemokine ligand 21)
- ENG (endoglin)
- FNDC1 (fibronectin type III domain containing 1)
- KAT14 (lysine acetyltransferase 14)
- KRT14 (keratin 14)
- MAFB (MAF bZIP transcription factor B)
- MMP14 (matrix metallopeptidase 14)
- NRXN1 (neurexin 1)
- PTPRC (protein tyrosine phosphatase receptor type C)
- SFRP4 (secreted frizzled related protein 4)
- TYRP1 (tyrosinase related protein 1)

Gene set: Myofibroblast Skin Human
